# Wolman Disease

Organism: Homo sapiens
Source: PathWhiz, Enrichment Map gene sets

Genes (21):
FDPS LIPA IDI1 NSDHL FDFT1 SOAT1 MSMO1 CYP51A1 MVD HSD17B7 EBP LSS DHCR24 SQLE ACAT2 TM7SF2 GGPS1 PMVK MVK HMGCR SC5D

Identifier: PW000487
